TG(14:0/20:2n6/18:1(9Z))
Homo sapiens, Harmonizome dataset HMDB Metabolites of Enzymes

Link: http://www.hmdb.ca/metabolites/HMDB42581
Set type: metabolite
Association: protein-metabolite associations by manual literature curation
Measurement: association by literature curation

Genes (34):
PNLIPRP2 CD36 CPT1A APOE P4HB PNLIP LIPC MOGAT2 MOGAT1 PNPLA4 APOA5 SLC27A1 APOB MOGAT3 PNPLA3 CES1 LPL DGAT2 APOA1 CPT2 CPT1B LIPA PLB1 MTTP CETP
LIPF APOC3 LIPG MGLL DGAT1 PNLIPRP1 LIPE APOA4 CEL
